host-mediated perturbation of viral RNA genome replication
Bos taurus, Gene Ontology annotations

A process in which a host organism alters or subverts viral RNA genome replication.

Identifier: GO:0044830
Synonyms: modulation by host of viral RNA genome replication; regulation by host of viral RNA genome replication
Parent terms: is a host-mediated perturbation of viral process
Regulates: regulates viral RNA genome replication
Aspect: biological process
Evidence codes: IEA electronic annotation

Genes annotated directly (1):
- FBXL2 (F-box and leucine rich repeat protein 2): involved in, IEA
